# CREB3L1 (cAMP responsive element binding protein 3 like 1)

Organism: Homo sapiens
Source: ChEA3, GTEx co-expression library
Content: the 300 genes whose expression follows the factor's most closely across GTEx samples

Co-expressed genes (300):
PYCR1, SH3BP4, ELAPOR1, P4HB, COPG1, TM9SF3, SLC39A7, KRTCAP3, CRACR2B, ALDH18A1, SMIM22, LRRC59, RRBP1, SEC61A1, EDEM3, SRPRA, RASEF, DAP, YIPF3, GALNT4, ARSD, FAM3B, TMED9, HDLBP, XBP1,
COPB2, AKR7A3, C9orf152, MOGS, DDOST, TMED2, ARFIP2, PRR15L, AGR2, SURF4, KDELR2, TOX3, BAIAP2L1, STT3A, TMC4, SND1, MECOM, ATP8B1, GFPT1, ALDH1L2, COPZ1, SERP1, RASSF6, TM9SF2, ARHGEF38,
SMPDL3B, SGSM3, FOXA3, SLC44A3, CDC42EP1, TMED3, PLPP5, SLC35B2, SSR4, GPR39, GALNT7, ZNF888, MAP3K21, MIA3, SSR2, TIMCC, ALG5, ZNF69, TMPRSS2, MUC6, MUC1, TRIM50, ARHGAP18, TM9SF1, MNX1-AS2,
SPCS3, TMEM87B, KCTD14, ERN2, SSR3, ERO1B, EIF2AK3, PRRC1, KDELR3, FOXA2, PGCKA1, JTB, NANS, TMEM39A, SLC44A3-AS1, XPNPEP1, SLC35B3, MYDGF, TC2N, SLC4A2, B3GNT3, ALG2, MLPH, FBXL8, SH3YL1,
TMED6, SIDT2, PGM3, FKBP11, ALG1, HM13, PRDX4, SNHG18, COPB1, KRT18, KDELR1, ANXA4, CXCL17, YIPF5, TOM1L1, FOXP4-AS1, CAPN9, HNF1A-AS1, P4HA2, GALE, LSR, HERPUD1, SRPRB, FAM174B, GANAB,
BACE2, GMDS, TRAM1, SLC30A5, VSIG2, LMAN1, GALNT6, SLC25A5, HOMER2, SLC44A4, LLGL2, PHETA2, XYLT2, SPINK1, ERP29, OSTC, ZNF587, BHLHA15, PLPP6, TECPR1, PRSS8, GALNT3, ARCN1, SYNPR-AS1, RFLNA,
PGC, FUCA2, SLC35E1, CA9, PDIA5, TMEM258, NCSTN, PRSS16, PIGM, TMEM214, SEC63, CLDN18, PTPRK, DNAJC1, SEC16A, RFX6, LIPF, ARF4, SLC2A10, TMED10, ZBTB42, A4GNT, GLB1, CD164, SUMF2,
EEF1AKMT3, UGGT1, CRACR2A, FAM120A, SACK1E, PDIA6, ARFGAP3, CANT1, BET1L, GALNT5, ANXA10, LRRC31, ARHGEF28, MNX1, CBLIF, DPAGT1, SLC26A9, SLC35A2, VWA2, SEC23IP, PMM2, LIPH, ZDHHC16, CLPTM1L, SLC33A1,
SLC35G1, SLC9A4, GCNT1, SH2D4A, ODR4, SSR1, SEC31A, CFTR, SEC61B, ATP4A, ADAM9, CKAP4, SLC9D1, C1orf210, PGA4, TMEM97, EPB41L4B, PCAT18, KCNE2, OS9, TMC5, TRPV6, ZNF215, GORASP2, CCKBR,
SLC9A2, SLC9A1, CTSE, PRELID2, SLC39A9, CORO1B, FMO6P, CLIC6, UBA5, LINC00261, FOXP4, FUT4, VSIG1, TMEM248, BEND3, SLC38A10, GOLM1, UFM1, FNDC3A, ATP4B, FMO5, SDF4, PRKCSH, TM4SF1-AS1, GMPPA,
HEXB, PLA2G10, GPRC5C, MCIDAS, PDCD2, ELOA, CYB561, PDIA2, ARPIN, GNPNAT1, CPA1, PGA5, TMEM92, TMEM59, ERGIC1, POU5F1, OSBPL7, TMEM51, SLC50A1, PHETA1, SLC35A3, LINC00319, FOXA1, LINC00365, CAPN8,
RPN2, TFF2, FAM24B, PDX1, SEL1L, SELENOS, SEC13, TMEM238L, MIR200CHG, TRIP11, CCNG1, MUC5AC, PGA3, CHID1, SEL1L3, PSCA, ERN1, PDCD4, TRAF4, PGAP6, LINC01829, CYSTM1, KLK1, AP1M2, CEL
